Organism: Homo sapiens
Source: ChEA3, Enrichr query co-occurrence library
Content: the 300 genes that most often appear with the factor in gene lists submitted for enrichment analysis

Co-occurring genes (295):
SOX2 GBX2 PAX6 MYCN ZIC3 FOS ZIC2 AURKB GATA3 TINAGL1 NPPC NGFR PITX2 PRDM14 NR5A2 ZIC5 CADM1 EGR1 TFAP2C CACNA1A KLF4 NPTX2 PLP1 POU5F1 HEY2
RUNX1 OTX2 FZD9 CDH19 PTPRZ1 POU3F1 SOX11 GRIK3 SOX3 ETV1 INSM1 LIN28A PROX1 LPAR1 TFAP2A NR4A2 PXDN POU3F2 NCOA3 SEMA6A PAX3 MECOM TBX2 JUN BHLHE40
CYP26A1 FOXC1 LEF1 EN2 EBF1 GATA4 ATF3 CRABP1 ETV4 FOXA2 VSIG2 FOXB1 HOOK1 TBX3 DLEC1 EGR2 FOXG1 EN1 MEIS2 ELAVL2 FOXC2 FOXA1 PCDH1 RPRM CCN1
LHFPL3 HHAT NR2F1 GFRA1 SLC6A2 SOX10 JARID2 MOCOS OSER1 SALL3 NR2F2 BCL11A GLI2 PAX7 CXCL12 SOX6 FOXD1 MYC FOXQ1 FOXD2 LRIG1 AJAP1 NTN1 BMP4 KIT
SFRP1 MYB DUSP6 SOX9 FGFR1 NTRK2 PTP4A3 COL2A1 CCN2 CXXC1 NANOG ONECUT1 ERBB3 SP8 LMX1B DLK1 MAFB SYT6 ACTA1 PITX1 PLPPR3 HOOK2 GABRB3 SALL4 FLT1
FOXF2 EFNA2 HOXA5 ZIC1 DDR2 TWIST1 ALX4 THBS1 APOE IGF2BP1 ID2 MSX2 GATA6 SOX17 SYT13 ID3 EBF3 SGK1 SOCS2 GDF15 POU4F1 FZD8 CXCR4 SALL1 HMGA2
PAX9 MMP25 SHISA2 TGFB2 KIF1A NR5A1 PRDM16 CRMP1 ETV5 FGFR2 ZFP42 GPM6B BCL11B EDNRB CHD6 CAMK2N1 PAX2 CHST8 SFRP2 ALDH1A2 SPRY4 IGSF21 FGF4 ETS1 SLC6A15
IGFBP3 LHX1 BMP7 NFIA MEIS1 PCDH8 DLX2 ALPL ALX1 PBX1 ECEL1 TAL1 CRIPTO GSC RUNX1T1 HIC1 TFAP2B FST EPHA2 CHEK2 CYP26B1 SOX5 GATA2 PDZD4 CYP1B1
POU3F3 WT1 COBL HAS2 NRN1 ID4 ALDH1A3 INHBB LHX2 LOXL2 BARHL2 GNAO1 MAF CACNA1B BDNF MSX1 EPAS1 MELTF GPC3 ONECUT2 IGFBP5 JPH3 EOMES KDR CDX2
NMNAT2 ANK1 ZFHX3 SIX1 LHX5 TBX15 RUNX3 DDX11 DMRTA2 EBF2 LHX9 VGF SIM2 CCND1 CDH15 USP44 EGR3 ID1 PDGFRA MITF INA FOXF1 RXRG EVX1 DDIT4
SOX4 GDNF MEGF10 MSC SFMBT2 ZEB2 IRX3 SOX8 EMX2 UTF1 HOXD9 PHC1 DUSP4 HAND2 GLI1 BMP2 BRSK2 PHF21B PRPH LHX4 NLGN1 HES3 LPL SLC35F1 NELL2
HOXD10 ESRP1 FOXP1 TLX3 DLX1 MRTFA NFIB CDKN1C OTX1 ESRRB SIX2 CUX2 EGLN3 PTN SOX1 HMX1 RGMA IGFBP2 VSNL1 THBS2

Transcription factor: FOXD3 (forkhead box D3)
